Organism: Drosophila melanogaster
Source: Gene Ontology annotations
Aspect: molecular function
Evidence codes: IBA biological aspect of ancestor; IDA direct assay; IEA electronic annotation; IMP mutant phenotype; ISS sequence or structural similarity; NAS non-traceable author statement

Genes annotated directly (4):
- Ranbp16 (Ranbp16): enables, IEA; ISS; IBA
- emb (embargoed): enables, IDA PMID:14638854; IMP PMID:17032737; IEA; IBA
- Ranbp21 (Ranbp21): enables, IEA; IBA
- ebo (ellipsoid body open): enables, IEA

Genes annotated directly: enables, IBA (4):
cdm, CG10950, Cse1, Tnpo-SR

Complexes and other annotated entities (1):
- cdm-RanGTP complex: enables, NAS PMID:17287812

GO term: nuclear export signal receptor activity
Combining with a nuclear export signal (NES) on a cargo to be transported, to mediate transport of a the cargo through the nuclear pore, from the nuclear lumen to the cytoplasm. The cargo can be either a RNA or a protein.
Identifier: GO:0005049
Synonyms: NES receptor
Parent terms: is a nucleocytoplasmic carrier activity
